Relations of Homo sapiens GPR155 in curated interaction databases, through Pathway Commons

GPR155 interacts with FPR2 (IntAct/BioGRID) [PMID 28514442, 33961781]; LAMP2 (BioGRID) [PMID 34079125]; LAMP3 (BioGRID) [PMID 34079125].